Organism: Rattus norvegicus
Source: Alliance of Genome Resources disease annotations
Evidence codes: IEA electronic annotation

Associated genes (1):
- Fh (fumarate hydratase): implicated via orthology, IEA based on FH (Hsa)

Disease: fumarase deficiency
An amino acid metabolic disorder characterized by metabolic acidosis, elevated levels of fumaric acid in the urine, early-onset hypotonia, profound psychomotor retardation, and brain abnormalities that has material basis in homozygous or compound heterozygous mutation in FH on 1q43.
Identifier: DOID:0111261
Synonyms: FMRD; fumarate hydratase deficiency; fumaric aciduria
Parent terms: is a autosomal recessive disease; is a Muscle Hypotonia; is a Psychomotor Disorders; is a amino acid metabolic disorder
